hypoparathyroidism-retardation-dysmorphism syndrome
Drosophila melanogaster, Alliance of Genome Resources disease annotations

A syndrome characterized by permanent parathyroid hormone (PTH) deficiency, hypocalcemia, hyperphosphatemia, facial anomalies, and psychomotor retardation that has material basis in homozygous or compound heterozygous mutation in the TBCE gene on chromosome 1q42.3.

Identifier: DOID:0060348
Synonyms: congenital hypoparathyroidism associated with dysmorphism, growth retardation, and developmental delay; HRDS; HRD syndrome; Hypoparathyroidism with short stature, mental retardation, and seizures; Sanjad-Sakati syndrome
Parent terms: is a autosomal recessive disease; is a intellectual disability; is a hypoparathyroidism; is a visual epilepsy; is a syndrome; is a osteochondrodysplasia; is a Growth Disorders; is a Multiple Abnormalities
Evidence codes: IEA electronic annotation

Associated genes (2):
- Tbce (Tubulin-binding cofactor E): implicated, CEA (Tbce<Z0241>|Tbce<LH15>) PMID:33259793; CEA (P{UASp-Tbce.mutCG.EGFP}unspecified) PMID:33259793; CEA (P{UAS-tbce.RNAi.J}unspecified) PMID:19297412; 4 more | implicated via orthology, IEA based on TBCE (Hsa)
- grn (grain): implicated via orthology, IEA based on gata3 (Dre)

Shown not to apply (1):
- Tbce : not implicated, CEA (P{UASp-Tbce.HRD.EGFP}unspecified) PMID:33259793
